# GOCC_TRANS_SYNAPTIC_PROTEIN_COMPLEX

Organism: Homo sapiens
Source: MSigDB 2026.2.Hs, GO cellular component

trans-synaptic protein complex

Members (11):
- ADAM22 (ADAM metallopeptidase domain 22)
- ADAM23 (ADAM metallopeptidase domain 23)
- CBLN1 (cerebellin 1 precursor)
- CBLN2 (cerebellin 2 precursor)
- EGFLAM (EGF like, fibronectin type III and laminin G domains)
- GRID1 (glutamate ionotropic receptor delta type subunit 1)
- GRID2 (glutamate ionotropic receptor delta type subunit 2)
- LGI1 (leucine rich glioma inactivated 1)
- NRXN1 (neurexin 1)
- NRXN2 (neurexin 2)
- NRXN3 (neurexin 3)

Exact source: GO:0098820
